Organism: Homo sapiens
Source: Harmonizome dataset HuGE Navigator Gene-Phenotype Associations
Set type: phenotype
Association: gene-phenotype associations by automated GWAS curation
Measurement: genetic association by text-mining

Genes (37):
IL6, CYP3A4, F7, APOH, ESR1, F2, CYP2C8, CYP1A2, GP6, ITGA2, PON1, IL1RN, P2RY12, PTGS1, NOS3, HP, AGTR1, FGB, ACE, CRP, GP1BA, CYP2B6, MTHFR, CYP2C9, P2RY1,
F5, SERPINC1, CYP3A5, AGT, THBS2, ITGA2B, ABCB1, F3, CYP2C19, ITGB3, F13A1, PTGS2

Gene set: Coronary Thrombosis
